Torsion dystonia
Homo sapiens, Human Phenotype Ontology gene annotations

Sustained involuntary muscle contractions that produce twisting and repetitive movements of the body.

Identifier: HP:0001304
Synonyms: Dystonia musculorum deformans
Parent terms: is a Dystonia

Genes with this phenotype in their diseases (8):
- ADAR (adenosine deaminase RNA specific): Dyschromatosis symmetrica hereditaria (ORPHA:41, frequent)
- HPCA (hippocalcin): torsion dystonia 2 (OMIM:224500, 4/4); Primary dystonia, DYT2 type (ORPHA:99657, very frequent)
- PRRT2 (proline rich transmembrane protein 2): Paroxysmal exertion-induced dyskinesia (ORPHA:98811, frequent)
- SLC2A1 (solute carrier family 2 member 1): Paroxysmal exertion-induced dyskinesia (ORPHA:98811, frequent)
- TAF1 (TATA-box binding protein associated factor 1): X-linked dystonia-parkinsonism (OMIM:314250); X-linked dystonia-parkinsonism (ORPHA:53351, frequent)
- THAP1 (THAP domain containing 1): torsion dystonia 6 (OMIM:602629)
- TOR1A (torsin family 1 member A): early-onset generalized limb-onset dystonia (OMIM:128100)
- TUBB4A (tubulin beta 4A class IVa): torsion dystonia 4 (OMIM:128101)
